Regulation of Phosphorus Metabolic Process (GO:0051174)
Homo sapiens, Enrichr library GO Biological Process 2026

Set type: genes annotated to a Gene Ontology biological process
Resource: http://www.geneontology.org/

Genes (9):
BARD1, GNB3, MCM7, RAD17, SIRT2, SMG5, SMG6, SMG7, SRPX2
